# CD16+ dendritic cell (CD16+ DC), Blood

Organism: Homo sapiens
Source: CellMarker 2.0
Tissue: Blood
Condition: normal

Marker genes (5):
- ITGAX (integrin subunit alpha X): review (PMID 31156637)
- FCGR3A (Fc gamma receptor IIIa): reported as CD16; review (PMID 31156637)
- HLA-DR: review (PMID 31156637)
- CD86 (CD86 molecule): review (PMID 31156637)
- SECISBP2L (SECIS binding protein 2 like): review (PMID 31156637)

Papers: Human Dendritic Cell Subsets, Ontogeny, and Impact on HIV Infection. Frontiers in immunology 2019 (PMID 31156637)
